Organism: Homo sapiens
Source: miEAA, miRPathDB GO Biological process mature

microRNAs (3):
hsa-miR-9-3p, hsa-miR-203a-3p, hsa-miR-9-5p

microRNA set: pituitary gland development
